Organism: Rattus norvegicus
Source: miEAA, miRWalk GO mature

microRNAs (7):
- rno-miR-322-5p
- rno-miR-195-5p
- rno-miR-15b-5p
- rno-miR-214-3p
- rno-miR-16-5p
- rno-miR-140-3p
- rno-miR-290

microRNA set: GO0003924 gtpase activity
